Organism: Homo sapiens
Source: Harmonizome dataset Pathway Commons Protein-Protein Interactions
Set type: interacting protein
Association: protein-protein associations from low-throughput or high-throughput protein-protein interaction data
Measurement: association by data aggregation

Genes (611):
AAK1, ABCD3, ABL1, ABL2, ACACA, ACOT8, ACOX1, ACOX3, ACTB, ACTL6A, ACTN4, ACVR1, ACVR1B, ACVR2B, ADAM28, ADCK1, ADK, AFF4, AGRN, AHNAK, AIMP1, AIMP2, ALB, ALDH3A2, ALDOA,
ALPK3, ALYREF, ANAPC5, ANAPC7, ANP32A, ANXA1, ANXA2, AP2A1, AP2B1, AP2M1, APOB, ARAF, ARFGEF2, ARG1, ASAH1, ATAD3B, ATF2, ATP2A2, ATP5F1A, ATP5F1B, ATP5F1C, AURKA, AURKB, AZI2, BCAP31,
BCR, BEND5, BMP2K, BMPR1A, BRAF, BRD3, BTK, C2CD5, CAD, CALCOCO2, CALR, CAMK1D, CAMK2B, CAMK2D, CAMK2G, CAMKK2, CAPRIN1, CAT, CAVIN1, CCNH, CCNT1, CCT2, CCT3, CCT4, CCT6A,
CCT7, CDC37, CDC5L, CDK1, CDK11A, CDK11B, CDK12, CDK2, CDK3, CDK4, CDK5, CDK7, CDK9, CHLSN, CHMP2A, CHUK, CKAP4, CLK1, CLK3, CLTC, COL11A1, COL2A1, COL3A1, COL5A2, COL8A1,
COPA, COPB1, COPB2, COPE, COQ8A, CSE1L, CSK, CSNK1A1, CSNK1D, CSNK1E, CSNK1G3, CSNK2A1, CSNK2A2, CSNK2B, CTTN, DARS1, DCD, DCK, DCTPP1, DDB1, DDOST, DDX17, DDX20, DDX21, DDX5,
DHX15, DHX9, DLAT, DLST, DNAJC10, DNAJC13, DOK1, DOK2, DSC1, DSG1, DSP, DST, DYNC1H1, DYNC1I2, DYNC1LI1, DYNC1LI2, DYNLL1, DYRK1A, ECPAS, EEA1, EEF1D, EEF1G, EEF2, EFTUD2, EGFR,
EIF2AK1, EIF2AK2, EIF2AK4, EIF3A, EIF3B, EIF3C, EIF3D, EIF3E, EIF3F, EIF3G, EIF3H, EIF3I, EIF3J, EIF3L, EIF4G1, ELAVL1, ENO1, EPHA7, EPHB1, EPHB2, EPHB4, EPPK1, EPRS1, ERBB2, EWSR1,
EXOSC10, EZR, FAM120A, FASN, FBXO22, FER, FGFR1, FLG2, FLII, FLNA, FLNB, FRS2, FRYL, FUS, FYN, G3BP1, GAK, GANAB, GAPDH, GAPVD1, GCN1, GEMIN4, GEMIN5, GFPT1, GNL3,
GOLGA2, GOLGB1, GPRC5A, GRAMD1A, GRWD1, GSK3A, GSK3B, GSN, GTF2I, GYS1, H1-1, H4C6, HACD3, HCK, HDAC1, HDAC6, HEBP1, HIPK1, HMGB1, HNRNPA1, HNRNPA2B1, HNRNPA3, HNRNPAB, HNRNPC, HNRNPD,
HNRNPDL, HNRNPF, HNRNPH1, HNRNPK, HNRNPL, HNRNPM, HNRNPR, HNRNPU, HNRNPUL1, HNRNPUL2, HRNR, HSD17B4, HSP90AA1, HSP90AB1, HSP90B1, HSPA1B, HSPA4, HSPA5, HSPA8, HSPA9, HSPB1, HSPD1, HSPH1, HTATSF1, IARS1,
IDS, IGF2BP1, IGF2BP3, IKBKE, IKBKG, ILF2, ILF3, INPPL1, IPO7, IQGAP1, IRS1, ITGB4, JAK1, JAK2, JUP, KARS1, KIT, KLB, KPNB1, KRT1, KRT10, KRT13, KRT14, KRT15, KRT16,
KRT17, KRT18, KRT19, KRT2, KRT4, KRT5, KRT6A, KRT6B, KRT7, KRT73, KRT77, KRT78, KRT8, KRT80, KRT9, KTN1, LAMB2, LARP1, LARP4B, LARS1, LGALS3BP, LIMA1, LIMK1, LIMK2, LMNA,
LSM14A, LYN, LYZ, MAP1B, MAP2K2, MAP3K11, MAP3K2, MAP3K3, MAP3K4, MAP4K2, MAP4K5, MAPK1, MAPK10, MAPK14, MAPK3, MAPK6, MAPK8, MAPK9, MARK1, MARK2, MARK3, MARK4, MARS1, MASP1, MATR3,
MDN1, MELK, MET, MLEC, MLLT1, MNAT1, MRE11, MSH6, MTREX, MVP, MYBBP1A, MYH9, MYL6, NAP1L1, NAT10, NCK2, NEK11, NEK6, NEK9, NIP7, NLK, NONO, NOP2, NPM1, NQO2,
NSUN2, NTRK1, NUAK1, NUCLEOLIN, NUDT3, NUMA1, PABPC1, PABPC4, PAK4, PDE4A, PDHA1, PDHB, PDIA4, PDPK1, PFKP, PHB1, PIGK, PIM1, PIP4K2C, PKM, PKMYT1, PKN1, PKN2, PKN3, PLCG1,
PLEC, PLK4, POLR1A, POLR1C, PPIA, PPL, PRDX1, PRKAA1, PRKAA2, PRKAB1, PRKAB2, PRKACA, PRKAG1, PRKAG2, PRKCA, PRKCB, PRKCD, PRKCQ, PRKCSH, PRKD2, PRKDC, PRMT1, PRPF19, PRPF4, PRPF6,
PRPF8, PSMA2, PSMA4, PSMA6, PSMA7, PSMB1, PSMB4, PSMC1, PSMC2, PSMC3, PSMC4, PSMC5, PSMC6, PSMD1, PSMD11, PSMD12, PSMD13, PSMD2, PSMD3, PSMD4, PTBP1, PTK2, PTK2B, PTPN11, PTPN18,
PUF60, QARS, RACK1, RAD50, RAF1, RAN, RANBP2, RANGAP1, RARS1, RBBP7, RBMX, RGS2, RIPK2, RPL10, RPL10A, RPL11, RPL12, RPL13, RPL13A, RPL14, RPL15, RPL17, RPL18, RPL18A, RPL19,
RPL22, RPL23, RPL23A, RPL24, RPL27, RPL27A, RPL3, RPL30, RPL31, RPL35A, RPL37A, RPL4, RPL5, RPL6, RPL7, RPL7A, RPL8, RPLP0, RPLP1, RPN1, RPN2, RPS10, RPS11, RPS12, RPS13,
RPS14, RPS15A, RPS16, RPS18, RPS19, RPS2, RPS20, RPS21, RPS23, RPS24, RPS25, RPS26, RPS27, RPS28, RPS29, RPS3, RPS3A, RPS4X, RPS5, RPS6, RPS6KA1, RPS6KA2, RPS6KA3, RPS6KA4, RPS6KA6,
RPS7, RPS8, RPS9, RPSA, RRBP1, RUVBL1, RUVBL2, S100A8, S100A9, SACK1A, SACK1H, SEC16A, SERBP1, SERPINB12, SF3A1, SF3B1, SF3B2, SF3B3, SF3B4, SFPQ, SGPL1, SHC1, SIK2, SIK3, SLK,
SMARCA4, SMC2, SMC4, SNAPIN, SNRNP200, SNRNP40, SNRPA1, SNRPB2, SNRPD2, SNRPD3, SNRPE, SPEG, SPR, SPTAN1, SPTBN1, SQSTM1, SRC, SRP14, SRP9, SRPK1, SRRM2, SSB, STAU1, STK10, STK16,
STK3, STK33, STK4, STRAP, SUB1, SURF4, SYK, SYNCRIP, TANK, TAOK1, TAOK3, TBK1, TBKBP1, TCP1, TEC, TESK2, TFG, TGFBR1, TGM3, THOC2, TM4SF1, TMED10, TMED2, TMED9, TMEM94,
TMX1, TNFRSF14, TNIK, TNK1, TNK2, TNPO1, TP53BP1, TPR, TRIM28, TTN, TTR, TUBA1B, TUBA1C, TUBA4A, TUBB, TUBB3, TUBB4B, TYK2, UBA52, UBC, ULK3, UPF1, UTRN, VCP, WEE1,
XPO1, XRCC6, XRN2, YBEY, YBX1, YES1, YWHAE, YWHAG, YWHAQ, YWHAZ, ZNF326

Set: DDR1
discoidin domain receptor tyrosine kinase 1. Receptor tyrosine kinases play a key role in the communication of cells with their microenvironment. These kinases are involved in the regulation of cell growth, differentiation and metabolism. The protein encoded by this gene belongs to a subfamily of tyrosine kinase receptors with homology to Dictyostelium discoideum protein discoidin I in their extracellular domain, and that are activated by various types of collagen. Expression of this protein is restricted to epithelial cells, particularly in the kidney, lung, gastrointestinal tract, and brain. In addition, it has been shown to be significantly overexpressed in several human tumors. Alternatively spliced transcript variants encoding different isoforms have been described for this gene. [provided by RefSeq, Feb 2011] (NCBI Entrez Gene Database, 780)
Link: http://www.ncbi.nlm.nih.gov/gene/780
